Compound: MEPENZOLATE BROMIDE
Species: Homo sapiens
Database: DSigDB
Evidence: approved drug, PubChem bioassay activity

Targets (7):
- CACNA1H (calcium voltage-gated channel subunit alpha1 H)
- CHRM1 (cholinergic receptor muscarinic 1)
- CHRM3 (cholinergic receptor muscarinic 3)
- CHRM4 (cholinergic receptor muscarinic 4)
- CHRM5 (cholinergic receptor muscarinic 5)
- NR3C1 (nuclear receptor subfamily 3 group C member 1): Potency 7.2278 uM; Ratio Potency (uM) 8.42705 uM
- RGS4 (regulator of G protein signaling 4)
